# Reticular dystrophy of the retinal pigment epithelium ORPHA:99002

Organism: Homo sapiens
Source: Enrichr library Orphanet Augmented 2021
Set type: genes associated with a disease
Resource: http://www.orphadata.org/

Genes (101):
- AASDHPPT (aminoadipate-semialdehyde dehydrogenase-phosphopantetheinyl transferase)
- ABHD17B (abhydrolase domain containing 17B, depalmitoylase)
- AKAP11 (A-kinase anchoring protein 11)
- API5 (apoptosis inhibitor 5)
- ARL6 (ARF like GTPase 6)
- BBS10 (Bardet-Biedl syndrome 10)
- BTAF1 (B-TFIID TATA-box binding protein associated factor 1)
- C2CD5 (C2 calcium dependent domain containing 5)
- CAND1 (cullin associated and neddylation dissociated 1)
- CAPRIN1 (cell cycle associated protein 1)
- CASD1 (CAS1 domain sialic acid O acetyltransferase 1)
- CCNT2 (cyclin T2)
- CDC50A (cell division cycle 50 P4-ATPase accessory subunit A)
- DCAF17 (DDB1 and CUL4 associated factor 17)
- DDX3X (DEAD-box helicase 3 X-linked)
- DHX15 (DEAH-box helicase 15)
- EFCAB7 (EF-hand calcium binding domain 7)
- EIF4G2 (eukaryotic translation initiation factor 4 gamma 2)
- ELMOD2 (ELMO domain containing 2)
- ENOPH1 (enolase-phosphatase 1)
- EXOC5 (exocyst complex component 5)
- FAM168B (family with sequence similarity 168 member B)
- FAM199X (family with sequence similarity 199, X-linked)
- FAN1 (FANCD2 and FANCI associated nuclease 1)
- FBXO30 (F-box protein 30)
- FEM1B (fem-1 homolog B)
- FNDC3A (fibronectin type III domain containing 3A)
- G3BP2 (G3BP stress granule assembly factor 2)
- GABPA (GA binding protein transcription factor subunit alpha)
- GFM2 (GTP dependent ribosome recycling factor mitochondrial GFM2)
- HMG20A (high mobility group 20A)
- HSPA13 (heat shock protein family A (Hsp70) member 13)
- IFT80 (intraflagellar transport 80)
- KIDINS220 (kinase D interacting substrate 220)
- KLHL12 (kelch like family member 12)
- KPNA3 (karyopherin subunit alpha 3)
- LANCL1 (LanC like glutathione S-transferase 1)
- LRRC40 (leucine rich repeat containing 40)
- MAP3K7 (mitogen-activated protein kinase kinase kinase 7)
- MATR3 (matrin 3)
- MED23 (mediator complex subunit 23)
- MEX3C (mex-3 RNA binding family member C)
- MIB1 (MIB E3 ubiquitin protein ligase 1)
- MIER3 (MIER family member 3)
- MSANTD4 (Myb/SANT DNA binding domain containing 4 with coiled-coils)
- MTMR6 (myotubularin related protein 6)
- NARS1 (asparaginyl-tRNA synthetase 1)
- NUP133 (nucleoporin 133)
- NUP58 (nucleoporin 58)
- PAFAH1B1 (platelet activating factor acetylhydrolase 1b regulatory subunit 1)
- PANK3 (pantothenate kinase 3)
- PCMTD2 (protein-L-isoaspartate (D-aspartate) O-methyltransferase domain containing 2)
- PIK3R4 (phosphoinositide-3-kinase regulatory subunit 4)
- PIKFYVE (phosphoinositide kinase, FYVE-type zinc finger containing)
- PJA2 (praja ring finger ubiquitin ligase 2)
- POLI (DNA polymerase iota)
- POLR2B (RNA polymerase II subunit B)
- PTAR1 (protein prenyltransferase alpha subunit repeat containing 1)
- PUM1 (pumilio RNA binding family member 1)
- PUM2 (pumilio RNA binding family member 2)
- RAB11FIP2 (RAB11 family interacting protein 2)
- RAB28 (RAB28, member RAS oncogene family)
- RALGAPB (Ral GTPase activating protein non-catalytic subunit beta)
- RANBP6 (RAN binding protein 6)
- RCBTB1 (RCC1 and BTB domain containing protein 1)
- RPRD1A (regulation of nuclear pre-mRNA domain containing 1A)
- SACM1L (SAC1 like phosphatidylinositide phosphatase)
- SEPTIN2 (septin 2)
- SF3B1 (splicing factor 3b subunit 1)
- SLC25A36 (solute carrier family 25 member 36)
- SMARCA5 (SNF2 related chromatin remodeling ATPase 5)
- SMARCAD1 (SNF2 related chromatin remodeling ATPase with DExD box 1)
- SPIN1 (spindlin 1)
- SUCLA2 (succinate-CoA ligase ADP-forming subunit beta)
- TCF12 (transcription factor 12)
- THAP9 (THAP domain containing 9)
- TIA1 (TIA1 cytotoxic granule associated RNA binding protein)
- TMTC4 (transmembrane O-mannosyltransferase targeting cadherins 4)
- TMX3 (thioredoxin related transmembrane protein 3)
- TNKS (tankyrase)
- TNKS2 (tankyrase 2)
- TOP2B (DNA topoisomerase II beta)
- TRAPPC11 (trafficking protein particle complex subunit 11)
- TRAPPC8 (trafficking protein particle complex subunit 8)
- TRUB1 (TruB pseudouridine synthase family member 1)
- TSTD2 (thiosulfate sulfurtransferase like domain containing 2)
- UBA3 (ubiquitin like modifier activating enzyme 3)
- UBQLN1 (ubiquilin 1)
- UNC119B (unc-119 lipid binding chaperone B)
- WDR19 (WD repeat domain 19)
- WDR48 (WD repeat domain 48)
- XPO4 (exportin 4)
- YTHDF3 (YTH N6-methyladenosine RNA binding protein F3)
- ZBTB33 (zinc finger and BTB domain containing 33)
- ZDHHC17 (zDHHC palmitoyltransferase 17)
- ZKSCAN8 (zinc finger with KRAB and SCAN domains 8)
- ZMYM2 (zinc finger MYM-type containing 2)
- ZMYM4 (zinc finger MYM-type containing 4)
- ZNF449 (zinc finger protein 449)
- ZNF510 (zinc finger protein 510)
- ZNF770 (zinc finger protein 770)
